# PD227527

Organism: Homo sapiens
Source: Probes & Drugs

Targets (4):
- KMT2A (lysine methyltransferase 2A): biochemical pActivity 4.45
- MEN1 (menin 1): biochemical pActivity 4.45
- RORC (RAR related orphan receptor C): biochemical pActivity 5.68
- SKA: biochemical pActivity 5.67
